Transcription factor: ZNF841 (zinc finger protein 841)
Species: Homo sapiens
Database: ChEA3, GTEx co-expression library
Content: the 300 genes whose expression follows the factor's most closely across GTEx samples

Co-expressed genes (300):
SETD5, CCNT2, KHDC4, CPSF6, PRPF3, PAXBP1, FUBP1, RBM25, E2F5, MRNIP, NKTR, RBM5, ZNF207, DDX39B, SRSF1, ZNF767P, MON2, ARGLU1, SRRM1, PRPF39, PHIP, TRIM52, PNISR, ZRANB2, ZNF83,
OGT, METTL3, CCNL2, CREBZF, ZFC3H1, TVP23C, UHRF2, FNBP4, UBA6, TTC14, PLXNA3, LENG8-AS1, SPICE1, HNRNPA3, TAS2R5, MED23, STX16, CEP44, KCNQ1OT1, THAP9-AS1, PRP4K, MAML1, SMC5, ZNF347, PLEKHA8,
RBM39, CSNK1E, SDHAP1, PINK1, DPH7, LENG8, U2SURP, CLK1, LINC00115, DIP2A, ZNF354B, POGZ, MDM4, USP36, FAM193B, MALAT1, UNK, ZNF783, ANKZF1, NSD3, GATAD1, PMS2P3, ZNF445, RASA2, AGAP6,
PCGF3, ZNF140, RBM33, CEP95, ZBED5, EOLA2-DT, NPHP3, GET3, ZNF12, IDUA, ZNF514, GDE1, DMTF1, TTC17, PAN3, SNHG1, POFUT2, ZNF678, GHITM, DDA1, EMSY, DDX17, LUC7L3, HNRNPDL, PNN,
TCERG1, SNAP29, ANAPC11, SRSF11, ZNF141, ALG13, SRSF5, KMT2A, TIA1, KMT2E, BCLAF1, ZNF662, ZNF785, WDR33, PSMA3-AS1, SIRAL1, HAUS5, TENT4A, NAA38, FHIP2B, RBM12B, ZMYM6, PSMD4, CCNL1, WDR27,
ODF2L, ZNF655, NUP85, RPL32P3, TOP3B, TTC1, RBM6, ZBTB25, OFD1, KLF3-AS1, SUN1, YTHDC1, DDX55, CTDSPL2, SNORA4, RBM10, DCAF16, CLK2, VPS54, INO80D, TTC3-AS1, TUSC2, SLC30A7, ANAPC15, ADAT2,
XRCC3, AFG3L1P, TARDBP, GTF3C6, EXOSC10, ZNF600, GNRH1, AKAP17A, PTRHD1, ZC3H11A, MAN2C1, ZNF558, ZCCHC8, ZNF506, HNRNPA1, UCKL1, URAHP, ZNF133, ZNF300, ZNF559, PCID2, MRPS11, ATAD2B, EMC7, THOC1,
AHSA2P, MRPL28, RUSF1, DDX27, MAPKAP1, ANKRD36, NAT9, ZNF337, SDHAP2, ABCC10, REV1, TIAL1, RSRC2, CTC1, PRRC2C, METTL17, MYSM1, HNRNPH1, ZNF493, MICOS13, YTHDC2, POP4, CNOT2, ATXN7, RRP7BP,
TRA2A, PKP4-AS1, TRMT10B, UBL7, LINC01473, TUBGCP6, BTN2A2, ZNF320, PI4KB, MON1A, KRABD5, SNHG12, STAT2, EMC4, ABCD4, WDR11, SENP7, NDUFB9, ARMCX4, TSR3, MRPL47, INTS6L, MUTYH, ZNF182, MSANTD2,
HNRNPD, ZNF439, AMT, SNRNP70, CENPC, WDR75, SRRM2, ZNF160, ZNF587, AGO3, CEP290, DVL2, MTCH2, BABAM1, HNRNPH3, KDM5C, MCM3AP-AS1, SRSF2, ATAD3B, SH3BP5-AS1, VPS13C, EOLA1-DT, ZNF292, TAS2R14, NDUFS3,
AKTIP, WDR73, SNORA70, ANKHD1, SNORA56, UBE2L3, SUPT7L, ZNF37BP, KHNYN, TAF1C, PSMC3, COMMD9, TULP3, CDAN1, MRPL34, NCBP2AS2, ZNF700, SNORA1, SF3B1, ZNF266, PLA2G4B, ANKRD36B, CROCCP3, UBE2D2, LRIG2,
PCMT1, ZNF791, ELOB, SFPQ, GOLGA8A, OSGEP, ACBD5, CDK13, DNAJC15, TBC1D20, RAD52, CELF1, SPIN3, MED12, RHOT2, NDUFA2, ZNF638, ERI3, HGSNAT, TXNL4A, UROS, TXLNG, SNORA66, LRCH3, ETFRF1
